# ZSCAN29 (zinc finger and SCAN domain containing 29)

Organism: Homo sapiens
Source: ChEA3 tissue library, lymphatic
Content: genes co-expressed with the factor in samples of this tissue

Co-expressed genes (300):
STRBP RALGPS2 RBAK CNTRL ZNF439 ZNF101 UPF2 BANK1 TUT4 PDCD7 MTMR4 DEPDC5 ZFP14 TLR10 PRKCB RUNDC1 UBXN7 BOD1L1 SP140 ZFP62 E2F5 SIDT1 ZNF226 ZNF418 DOP1B
RP11-876N24.1 RUFY1 STK17A MS4A1 ZNF780B ZNF737 IKZF3 NUP160 CYFIP2 FCMR TLR7 VHL PARP15 SNX29P1 ZNF136 TLR6 SEL1L3 ZNF836 PHEX PAX5 TSC1 PDE7A SEPTIN9 ARHGAP24 TRMT2B
ZNF594 DHTKD1 FAM177B DCAF16 HHAT HNRNPH1 THRAP3 CHMP7 ZNF253 SBF1 TRANK1 PDE6B DNMT3A CDK13 UBR5 INTS8 RNGTT ATP2A3 ZNF107 GALNT8 TTC24 ZNF227 ZNF860 ZNF135 CHD8
ZFP30 CTD-2245F17.3 CDCA7L JADE2 BCL2 CARD11 OSBPL11 ARID1A STAT6 TNRC6A TREML2 ANKHD1 PPM1K CD79B USP6NL QRSL1 SART3 ZSCAN30 PLEKHA2 MDN1 GOLGA2P5 POU2F2 CHD7 KLF8 PPFIBP2
RFX3 TFAP4 CTCF SUDS3 FAM81A ZNF804A TSLIG2 SMIM14 ZKSCAN1 ATRX ZNF852 FCRL1 FCRL2 USP48 TCEANC2 BTK ZBTB1 FAM13B ADD2 EHMT1 MARF1 SMC6 ICOSLG PTPRJ PPP1R17
PPP1R16B LPAR5 ST6GAL1 SF3B1 FCHSD2 ZNF549 MIOS ZNF621 ANKRD13A NRIP2 FNBP4 ZNF711 GGA2 PAN2 ZNF397 C2CD5 SYK DENND5B BEND4 TTC14 PLCL2 ARHGAP25 MGAT5 LTO1 CTB-133G6.1
ESCO1 RABEP1 RHBDD1 ZNF623 GRAPL SNRNP200 ZNF827 CELF1 SIPA1L3 CD22 RIC3 OGA LAX1 SECISBP2 FCGBP FCRL3 SOX11 DDX6 AKAP8 ZNF606 UGT8 RESF1 ACIN1 TRRAP FAABTP
PRPF3 NCF1B CNOT6 TBC1D1 BLK MAPKAPK5 NIPA1 TCF3 KCNH8 WNT3 GM2A ZNF225 ZNF678 PWWP2A CEP250 SDHAP3 ZNF37BP DCAF17 BTN1A1 MFHAS1 APBB1IP TSTD2 YTHDC1 SNAPC3 SPG11
OSBPL10 ZXDC GON4L MSI2 MRE11 CCDC42 CDK14 CD37 GNL3L NFX1 CDC42BPG MS4A14 CDK5RAP2 KLHL36 CLECL1 ZNF12 ARID1B BTBD6P1 PNISR ZBTB40 TCOF1 ZNF251 BNIP3P11 CD180 HLA-DMB
CHD2 PRRC2B PHF14 TRAPPC10 RAB11FIP4 ZNF395 SAFB CHD4 IL24 ADM2 NRDE2 RBM26 MEX3C SMARCC1 LRRC37A2 GDF11 ATP2B1 TRIM60P18 AC011816.1 ORAI2 SLC2A11 C22orf46P HPS4 GAPT ZNF510
AFF3 LRRC37A4P BNIP3P9 USP7 CMTR1 ZNF461 ESR2 CLEC17A CDAN1 MFSD6 CCDC154 OTULIN KDM4B ZNF587 STAG3L5P LBH ZNF45 NFYA AGGF1P2 NCOA5 AMPD3 ZNF814 KDM1B BNIP3P41 RBBP6
CYBB UIMC1 ITSN2 RPL34P17 DUSP22 SLTM PLEKHG1 ZNF595 ALDH5A1 MAP3K1 BCAS4 HDAC9 CBFB NUP210 NGLY1 POU2F1 RUFY3 TMEM131L TUNAR MARCHF1 EPB41 ETS1 KMT5B HNRNPDL CARF
